molybdate ion transport
Sus scrofa, Gene Ontology annotations

The directed movement of molybdate (MoO4 2-) ions into, out of or within a cell, or between cells, by means of some agent such as a transporter or pore. Molybdate is the bivalent anion derived from molybdic acid.

Identifier: GO:0015689
Parent terms: is a inorganic anion transport
Aspect: biological process
Evidence codes: IEA electronic annotation

Genes annotated directly (1):
- SLC61A1 (solute carrier family 61 member 1): involved in, IEA
